Organism: Mus musculus
Source: Rat Genome Database disease ontology annotations
Evidence codes: IDA direct assay; IEP expression pattern; IMP mutant phenotype; ISO sequence orthology

Genes annotated directly (19):
- Apoe (apolipoprotein E): ISO PMID:17101197
- C3 (complement component 3): IMP PMID:11509581
- Ccl2 (C-C motif chemokine ligand 2): IEP PMID:9544579
- Cd1d1 (CD1d1 antigen): exacerbates, IMP PMID:18614643
- Cd274 (CD274 antigen): IMP PMID:29669784
- Cd40lg (CD40 ligand): IMP PMID:11134274
- Cd8a (CD8 subunit alpha): IEP PMID:19151393
- Dock8 (dedicator of cytokinesis 8): severity, IMP PMID:25776845
- Igf2bp1 (insulin-like growth factor 2 mRNA binding protein 1): IMP PMID:30050136
- Il18 (interleukin 18): treatment, IDA PMID:9971824
- Il21 (interleukin 21): IEP PMID:16406655 | treatment, IMP PMID:19233474
- Il33 (interleukin 33): IEP PMID:26872602; ISO PMID:26872602
- Irf5 (interferon regulatory factor 5): susceptibility, ISO PMID:20861862
- Mbl1 (mannose-binding lectin (protein A) 1): IEP PMID:15498041
- Mbl2 (mannose-binding lectin (protein C) 2): ISO PMID:15498041 | disease progression, ISO PMID:15498041 | susceptibility, ISO PMID:19480845
- Nectin1 (nectin cell adhesion molecule 1): ISO from CTD PMID:10729168
- Nectin2 (nectin cell adhesion molecule 2): ISO from CTD PMID:10729168
- Ripk3 (receptor-interacting serine-threonine kinase 3): exacerbates, IMP PMID:25316792; IMP PMID:30050136
- Rpl30 (ribosomal protein L30): ISO PMID:7588575

Further genes annotated to more specific terms (45):
Aqp4 Atm Calca Calcr Ccl20 Ccl5 Ccr2 Ccr5 Ccr6 Cx3cr1 Cxcr3 Eif2ak2 Gdnf Ido1 Ifnar1 Ifnb1 Ifng Il10 Il1b Il1rl1 Il1rn Il23a Il3 Irf3 Irf9
Kdr Lta Mmp2 Mmp9 Nfe2l2 Palb2 Rnasel Snora31 Stat4 Tbk1 Tcf20 Ticam1 Tlr2 Tlr3 Tlr4 Tlr9 Tnf Traf3 Unc93b1 Vwf

Disease: herpes simplex
A viral infectious disease that results in formation of lesions, located in mouth, located in face, located in genitalia, or located in hands, has material basis in Human herpesvirus 1 (Simplexvirus humanalpha1) or 2 (Simplexvirus humanalpha2), which are transmitted by direct contact with an active lesion or body fluid of an infected person.
Identifier: DOID:8566
Synonyms: Herpesvirus hominis disease
Parent terms: is a Viral Skin Diseases; is a Herpesviridae Infections
Child terms with annotated genes: herpes simplex virus keratitis (23); genital herpes (9); Herpes Simplex Encephalitis (26); eczema herpeticum (2)
